Organism: Bos taurus
Source: Gene Ontology annotations
Aspect: molecular function
Evidence codes: IBA biological aspect of ancestor

Genes annotated directly (1):
- RRP8 (ribosomal RNA processing 8): enables, IBA

GO term: rRNA (adenine-N1-)-methyltransferase activity
Catalysis of the reaction: S-adenosyl-L-methionine + adenine(645) in 25S rRNA = S-adenosyl-L-homocysteine + N(1)-methyladenine(645) in 25S rRNA.
Identifier: GO:0106142
Parent terms: is a rRNA (adenine) methyltransferase activity
